Inh L1 Sst Defb108B (id:274)
Homo sapiens, Enrichr library HuBMAP ASCT plus B augmented w RNAseq Coexpression

Set type: marker genes of a cell type
Resource: https://hubmapconsortium.github.io/ccf-asct-reporter/

Genes (102):
- ACVR2B (activin A receptor type 2B)
- ADAMTS19 (ADAM metallopeptidase with thrombospondin type 1 motif 19)
- ADGRB3 (adhesion G protein-coupled receptor B3)
- ADGRL3 (adhesion G protein-coupled receptor L3)
- ADGRV1 (adhesion G protein-coupled receptor V1)
- AMER2 (APC membrane recruitment protein 2)
- ASTN1 (astrotactin 1)
- ASXL3 (ASXL transcriptional regulator 3)
- ATCAY (ATCAY kinesin light chain interacting caytaxin)
- ATRNL1 (attractin like 1)
- B3GALT1 (beta-1,3-galactosyltransferase 1)
- CACNA1B (calcium voltage-gated channel subunit alpha1 B)
- CCDC177 (coiled-coil domain containing 177)
- CDH7 (cadherin 7)
- CDH8 (cadherin 8)
- CELF3 (CUGBP Elav-like family member 3)
- CELF5 (CUGBP Elav-like family member 5)
- CLVS2 (clavesin 2)
- CNTNAP2 (contactin associated protein 2)
- CRABP1 (cellular retinoic acid binding protein 1)
- CSRNP3 (cysteine and serine rich nuclear protein 3)
- CTNNA2 (catenin alpha 2)
- CTNND2 (catenin delta 2)
- CXXC4 (CXXC finger protein 4)
- DACH2 (dachshund family transcription factor 2)
- DCC (DCC netrin 1 receptor)
- DCX (doublecortin)
- DPYSL5 (dihydropyrimidinase like 5)
- DSCAM (DS cell adhesion molecule)
- EFR3B (EFR3 homolog B)
- ELAVL2 (ELAV like RNA binding protein 2)
- EPHA6 (EPH receptor A6)
- EPHA7 (EPH receptor A7)
- ERBB4 (erb-b2 receptor tyrosine kinase 4)
- ERC2 (ELKS/RAB6-interacting/CAST family member 2)
- FAT3 (FAT atypical cadherin 3)
- FAXC (failed axon connections homolog, metaxin like GST domain containing)
- FGF12 (fibroblast growth factor 12)
- FREM2 (FRAS1 related extracellular matrix 2)
- FUT9 (fucosyltransferase 9)
- FZD3 (frizzled class receptor 3)
- GDAP1L1 (ganglioside induced differentiation associated protein 1 like 1)
- GREB1 (growth regulating estrogen receptor binding 1)
- GRID2 (glutamate ionotropic receptor delta type subunit 2)
- GRIK3 (glutamate ionotropic receptor kainate type subunit 3)
- GRM3 (glutamate metabotropic receptor 3)
- HCN4 (hyperpolarization activated cyclic nucleotide gated potassium channel 4)
- HMGCLL1 (3-hydroxy-3-methylglutaryl-CoA lyase like 1)
- HS6ST3 (heparan sulfate 6-O-sulfotransferase 3)
- IGDCC3 (immunoglobulin superfamily DCC subclass member 3)
- KCNB2 (potassium voltage-gated channel subfamily B member 2)
- KCNH5 (potassium voltage-gated channel subfamily H member 5)
- KCNQ2 (potassium voltage-gated channel subfamily Q member 2)
- KIF1A (kinesin family member 1A)
- LINGO1 (leucine rich repeat and Ig domain containing 1)
- LRFN5 (leucine rich repeat and fibronectin type III domain containing 5)
- LRP2 (LDL receptor related protein 2)
- LRRTM1 (leucine rich repeat transmembrane neuronal 1)
- MDGA2 (MAM domain containing glycosylphosphatidylinositol anchor 2)
- MSI1 (musashi RNA binding protein 1)
- NCAN (neurocan)
- NDST4 (N-deacetylase and N-sulfotransferase 4)
- NELL1 (neural EGFL like 1)
- NKAIN1 (sodium/potassium transporting ATPase interacting 1)
- NOL4 (nucleolar protein 4)
- NPAS3 (neuronal PAS domain protein 3)
- NRG3 (neuregulin 3)
- NRXN1 (neurexin 1)
- OLFM3 (olfactomedin 3)
- PAK5 (p21 (RAC1) activated kinase 5)
- PCDH10 (protocadherin 10)
- PCDH11X (protocadherin 11 X-linked)
- PCDH8 (protocadherin 8)
- PCDHA10 (protocadherin alpha 10)
- PCDHA11 (protocadherin alpha 11)
- PCDHA2 (protocadherin alpha 2)
- PHF21B (PHD finger protein 21B)
- PLPPR5 (phospholipid phosphatase related 5)
- POU3F2 (POU class 3 homeobox 2)
- POU6F2 (POU class 6 homeobox 2)
- PPM1E (protein phosphatase, Mg2+/Mn2+ dependent 1E)
- RGS8 (regulator of G protein signaling 8)
- RIMS4 (regulating synaptic membrane exocytosis 4)
- RND2 (Rho family GTPase 2)
- ROBO2 (roundabout guidance receptor 2)
- RPRM (reprimo, TP53 dependent G2 arrest mediator homolog)
- SH3GL3 (SH3 domain containing GRB2 like 3, endophilin A3)
- SLC17A6 (solute carrier family 17 member 6)
- SLC35F1 (solute carrier family 35 member F1)
- SLITRK1 (SLIT and NTRK like family member 1)
- SLITRK3 (SLIT and NTRK like family member 3)
- SNAP91 (synaptosome associated protein 91)
- SORCS1 (sortilin related VPS10 domain containing receptor 1)
- SOX2 (SRY-box transcription factor 2)
- SOX3 (SRY-box transcription factor 3)
- ST8SIA3 (ST8 alpha-N-acetyl-neuraminide alpha-2,8-sialyltransferase 3)
- SYT1 (synaptotagmin 1)
- SYT10 (synaptotagmin 10)
- TACR3 (tachykinin receptor 3)
- UNC5D (unc-5 netrin receptor D)
- ZDHHC22 (zDHHC palmitoyltransferase 22)
- ZIC3 (Zic family zinc finger 3)
